# regulation of phosphorylation (GO:0042325)

Organism: Caenorhabditis elegans
Source: WormEnrichr library GO Biological Process GeneRIF
Set type: genes linked to the term through PubMed papers that mention both

Genes (15):
amx-2, apa-2, atf-7, cep-1, cul-2, daf-2, dop-3, eif-2A, eif-2beta, grk-2, lem-3, mbk-1, nca-2, ncap-1, ubxn-3
